hypogonadotropic hypogonadism 15 with or without anosmia
Drosophila melanogaster, Alliance of Genome Resources disease annotations

A hypogonadotropic hypogonadism that has material basis in mutation in the HS6ST1 gene on chromosome 2q14, sometimes in association with mutations in other genes.

Identifier: DOID:0090075
Synonyms: HH15
Parent terms: is a autosomal dominant disease; is a hypogonadotropic hypogonadism; is a Olfaction Disorders
Evidence codes: IEA electronic annotation

Associated genes (1):
- Hs6st (Heparan sulfate 6-O-sulfotransferase): implicated via orthology, IEA based on HS6ST1 (Hsa)
